Organism: Sus scrofa
Source: Gene Ontology annotations
Aspect: biological process
Evidence codes: IEA electronic annotation; ISS sequence or structural similarity

Genes annotated directly (3):
- CTNNB1 (catenin beta 1): involved in, IEA
- MEF2C (myocyte enhancer factor 2C): involved in, ISS
- WNT3A (Wnt family member 3A): involved in, IEA

Further genes annotated to more specific terms (8):
MYF6, ACTN3, MYOG, MYOD1, FRMD4B, SHOX2, DLL1, MYF5

GO term: positive regulation of skeletal muscle tissue development
Any process that activates, maintains or increases the rate of skeletal muscle tissue development.
Identifier: GO:0048643
Synonyms: up regulation of skeletal muscle development; up-regulation of skeletal muscle development; upregulation of skeletal muscle development
Parent terms: is a positive regulation of striated muscle tissue development; is a regulation of skeletal muscle tissue development
Regulates: positively regulates skeletal muscle tissue development
Child terms with annotated genes: positive regulation of skeletal muscle tissue growth (2); positive regulation of skeletal muscle fiber development (7)
